Organism: Macaca mulatta
Source: Gene Ontology annotations
Aspect: biological process
Evidence codes: IBA biological aspect of ancestor; IEA electronic annotation

Genes annotated directly (1):
- ZDHHC5 (zinc finger DHHC-type palmitoyltransferase 5): involved in, IBA; IEA

Further genes annotated to more specific terms (77):
- MYO1F (myosin IF)
- TLR4 (toll like receptor 4)
- HERC5 (HECT and RLD domain containing E3 ubiquitin protein ligase 5)
- PTPN22 (protein tyrosine phosphatase non-receptor type 22)
- NR1H3 (nuclear receptor subfamily 1 group H member 3)
- DDX60 (DExD/H-box helicase 60)
- MAVS (mitochondrial antiviral signaling protein)
- MUL1 (mitochondrial E3 ubiquitin protein ligase 1)
- MSR1 (macrophage scavenger receptor 1)
- HDAC6 (histone deacetylase 6)
- ANKRD17 (ankyrin repeat domain 17)
- MFHAS1 (multifunctional ROCO family signaling regulator 1)
- BTK (Bruton tyrosine kinase)
- LATS2 (large tumor suppressor kinase 2)
- LBP (lipopolysaccharide binding protein)
- PJA2 (praja ring finger ubiquitin ligase 2)
- RSAD2 (radical S-adenosyl methionine domain containing 2)
- TRIM69 (tripartite motif containing 69)
- KAT2A (lysine acetyltransferase 2A)
- WDFY1 (WD repeat and FYVE domain containing 1)
- SLC15A3 (solute carrier family 15 member 3)
- LATS1 (large tumor suppressor kinase 1)
- CASR (calcium sensing receptor)
- MAPK8 (mitogen-activated protein kinase 8)
- TRIM3 (tripartite motif containing 3)
- LYN (LYN proto-oncogene, Src family tyrosine kinase)
- TRIM10 (tripartite motif containing 10)
- BRCC3 (BRCA1/BRCA2-containing complex subunit 3)
- SYK (spleen associated tyrosine kinase)
- TLR6 (toll like receptor 6)
- PIKFYVE (phosphoinositide kinase, FYVE-type zinc finger containing)
- LOC694289
- ZDHHC9 (zinc finger DHHC-type palmitoyltransferase 9)
- DHX33 (DEAH-box helicase 33)
- TIRAP (TIR domain containing adaptor protein)
- ZC3HAV1 (zinc finger CCCH-type containing, antiviral 1)
- IFI35 (interferon induced protein 35)
- RTN4 (reticulon 4)
- NAGK (N-acetylglucosamine kinase)
- ZCCHC3 (zinc finger CCHC-type containing 3)
- MARCHF5 (membrane associated ring-CH-type finger 5)
- PUM1 (pumilio RNA binding family member 1)
- DHX35 (DEAH-box helicase 35)
- USP50 (ubiquitin specific peptidase 50)
- ADCY7 (adenylate cyclase 7)
- HSP90B1 (heat shock protein 90 beta family member 1)
- EGFR (epidermal growth factor receptor)
- SLC15A4 (solute carrier family 15 member 4)
- DDX3X (DEAD-box helicase 3 X-linked)
- OASL (2'-5'-oligoadenylate synthetase like)
- TLR1 (toll like receptor 1)
- TASL (TLR adaptor interacting with endolysosomal SLC15A4)
- ZNRF1 (zinc and ring finger 1)
- SLC46A2 (solute carrier family 46 member 2)
- LTF (lactotransferrin)
- CD36 (CD36 molecule)
- LRCH4 (leucine rich repeats and calponin homology domain containing 4)
- PUM2 (pumilio RNA binding family member 2)
- F2RL1 (F2R like trypsin receptor 1)
- NEK7 (NIMA related kinase 7)
- RNF39 (ring finger protein 39)
- KCNK6 (potassium two pore domain channel subfamily K member 6)
- DHX58 (DExH-box helicase 58)
- GDI1 (GDP dissociation inhibitor 1)
- CCDC134 (coiled-coil domain containing 134)
- PRKD1 (protein kinase D1)
- ZDHHC1 (zinc finger DHHC-type containing 1)
- TAB1 (TGF-beta activated kinase 1 (MAP3K7) binding protein 1)
- CYBA (cytochrome b-245 alpha chain)
- TRIM15 (tripartite motif containing 15)
- LOC720054 (heat shock 70 kDa protein 1A)
- MARK4 (microtubule affinity regulating kinase 4)
- MYD88 (MYD88 innate immune signal transduction adaptor)
- TLR9 (toll like receptor 9)
- USP15 (ubiquitin specific peptidase 15)
- CD14 (CD14 molecule)
- SLC19A1 (solute carrier family 19 member 1)

GO term: positive regulation of pattern recognition receptor signaling pathway
Any process that decreases the rate, frequency or extent of a pattern recognition receptor signaling pathway.
Identifier: GO:0062208
Parent terms: is a positive regulation of signal transduction; is a positive regulation of innate immune response; is a regulation of pattern recognition receptor signaling pathway
Regulates: positively regulates pattern recognition receptor signaling pathway
Child terms with annotated genes: positive regulation of toll-like receptor signaling pathway (4); positive regulation of toll-like receptor 2 signaling pathway (6); positive regulation of toll-like receptor 3 signaling pathway (4); positive regulation of toll-like receptor 4 signaling pathway (12); positive regulation of toll-like receptor 7 signaling pathway (5); positive regulation of toll-like receptor 8 signaling pathway (3); positive regulation of toll-like receptor 9 signaling pathway (11); positive regulation of nucleotide-binding domain, leucine rich repeat containing receptor signaling pathway (5); positive regulation of inflammasome-mediated signaling pathway (24); positive regulation of cGAS/STING signaling pathway (15); positive regulation of MDA-5 signaling pathway (3); positive regulation of RIG-I signaling pathway (12)
